microRNA set: RP11-539L10.2
Species: Homo sapiens
Database: miEAA, NPInter precursor

microRNAs (2):
hsa-mir-148a hsa-mir-148b
